mannokinase activity
Caenorhabditis elegans, Gene Ontology annotations

Catalysis of the reaction: ATP + D-mannose = ADP + D-mannose 6-phosphate.

Identifier: GO:0019158
Parent terms: is a hexokinase activity
Aspect: molecular function
Evidence codes: IEA electronic annotation

Genes annotated directly (1):
- hxk-1 (Phosphotransferase): enables, IEA
